atrioventricular valve morphogenesis (GO:0003181)
Mus musculus, miEAA, GO Annotations indirect mature

microRNAs (68):
mmu-miR-23a-3p, mmu-miR-30c-5p, mmu-miR-466n-5p, mmu-miR-1894-5p, mmu-miR-466m-5p, mmu-miR-669m-5p, mmu-miR-1192, mmu-miR-1a-3p, mmu-miR-34b-3p, mmu-miR-378b, mmu-miR-34a-5p, mmu-miR-129-5p, mmu-miR-466d-5p, mmu-miR-149-5p, mmu-miR-30a-5p, mmu-miR-130a-3p, mmu-miR-106a-5p, mmu-miR-20a-5p, mmu-miR-330-5p, mmu-miR-200c-3p, mmu-miR-139-5p, mmu-miR-146a-3p, mmu-miR-196a-5p, mmu-miR-324-3p, mmu-miR-93-5p,
mmu-miR-3065-5p, mmu-miR-362-5p, mmu-miR-34a-3p, mmu-miR-380-3p, mmu-miR-9-5p, mmu-miR-335-3p, mmu-miR-23b-3p, mmu-miR-370-3p, mmu-miR-466i-5p, mmu-miR-19a-3p, mmu-miR-200a-3p, mmu-miR-145a-5p, mmu-miR-687, mmu-miR-16-5p, mmu-miR-141-3p, mmu-miR-146a-5p, mmu-miR-760-5p, mmu-miR-199a-5p, mmu-miR-2136, mmu-miR-19b-3p, mmu-miR-340-5p, mmu-miR-466k, mmu-miR-146b-5p, mmu-miR-31-5p, mmu-miR-466j,
mmu-miR-326-3p, mmu-miR-301b-3p, mmu-miR-501-5p, mmu-miR-92a-3p, mmu-miR-34c-5p, mmu-miR-425-5p, mmu-miR-466l-5p, mmu-miR-3473c, mmu-miR-200b-3p, mmu-miR-3971, mmu-miR-1897-5p, mmu-miR-196b-5p, mmu-miR-451a, mmu-miR-27a-3p, mmu-miR-466h-5p, mmu-miR-541-5p, mmu-miR-17-5p, mmu-miR-495-3p
